Organism: Homo sapiens
Source: MSigDB 2026.2.Hs, Human Phenotype Ontology

Members (7):
- THOC2 (THO complex subunit 2)
- TBC1D32 (TBC1 domain family member 32)
- LTBP3 (latent transforming growth factor beta binding protein 3)
- UGGT1 (UDP-glucose glycoprotein glucosyltransferase 1)
- ADAMTSL2 (ADAMTS like 2)
- EMILIN1 (elastin microfibril interfacer 1)
- FBN1 (fibrillin 1)

Set: HP_SHORT_FETAL_FEMUR_LENGTH
Short fetal femur length. A short femur length is defined as either a measurement below the 2.5th percentile for gestational age or a measurement that is less than 0.9 of that predicted by the measured biparietal diameter. The femur should be measured with the bone perpendicular to the ultrasound beam and with epiphyseal cartilages visible but not included in the measurement (PMID:16100637). [https://orcid.org/0000-0002-0736-9199, PMID:16100637]
Exact source: HP:0011428
